Set: overall effect
Species: Homo sapiens
Database: Harmonizome dataset GAD Gene-Disease Associations
Description: disease cluster belonging to disease group cancer (Genetic Association Database)
Set type: disease
Association: gene-disease associations curated from genetic association studies
Measurement: genetic association by data aggregation from genome-wide association and other genetic association studies

Genes (20):
DNMT3B, ESR1, CDKN2A, ADH1B, SHBG, RB1, CDKN1A, EHMT2, CHEK2, CDKN1B, EHMT1, SULT1E1, PGR, XRCC2, PRDM2, MMP8, IGFBP3, ERBB2, AURKA, ADH1C
